Conus spurius: curated Gene Ontology annotations
Source: UniProt-GOA
Evidence codes: EXP inferred from experiment; IDA direct assay

extracellular region (cellular component, GO:0005576)
- P85871 (Conorfamide-Sr2): located in, IDA PMID:18201803
- P84845 (Mu-conotoxin SrVA): located in, IDA PMID:16297502
- C0HMG4 (Kappa-conotoxin SrVIA): located in, EXP PMID:37511269
- P58805 (Conorfamide-Sr1): located in, EXP PMID:11738233
- P0C615 (Kappa-conotoxin SrXIA): located in, EXP PMID:17166627
- P85886 (Alpha-conotoxin SrIA/SrIB): located in, IDA PMID:17635581
- P0DM28 (Conorfamide-Sr3): located in, EXP PMID:28774677

acetylcholine receptor inhibitor activity (molecular function, GO:0030550)
- P85886: enables, IDA PMID:17635581

toxin activity (molecular function, GO:0090729)
- P85871: enables, IDA PMID:18201803
- P84845: enables, IDA PMID:16297502
- P85886: enables, IDA PMID:17635581

venom-mediated paralysis (biological process, GO:0044616)
- P85871: involved in, IDA PMID:18201803

venom-mediated perturbation of G protein-coupled receptor signaling pathway (biological process, GO:0044513)
- P85886: involved in, IDA PMID:17635581
